GO term: spliceosomal complex
Species: Danio rerio
Database: Gene Ontology annotations
Description: Any of a series of ribonucleoprotein complexes that contain snRNA(s) and small nuclear ribonucleoproteins (snRNPs), and are formed sequentially during the spliceosomal splicing of one or more substrate RNAs, and which also contain the RNA substrate(s) from the initial target RNAs of splicing, the splicing intermediate RNA(s), to the final RNA products. During cis-splicing, the initial target RNA is a single, contiguous RNA transcript, whether mRNA, snoRNA, etc., and the released products are a spliced RNA and an excised intron, generally as a lariat structure. During trans-splicing, there are two initial substrate RNAs, the spliced leader RNA and a pre-mRNA.
Identifier: GO:0005681
Synonyms: spliceosome complex
Parent terms: is a nuclear protein-containing complex; is a ribonucleoprotein complex
Child terms with annotated genes: U2-type spliceosomal complex (30); U12-type spliceosomal complex (9); supraspliceosomal complex (1); prespliceosome (8); precatalytic spliceosome (17); catalytic step 1 spliceosome (6); catalytic step 2 spliceosome (23); post-mRNA release spliceosomal complex (7); post-spliceosomal complex (1)
Aspect: cellular component
Evidence codes: IBA biological aspect of ancestor; IEA electronic annotation; ISS sequence or structural similarity

Genes annotated directly (5):
- cwc22 (CWC22 spliceosome associated protein): part of, ISS
- gpkow (G-patch domain and KOW motifs): part of, ISS; IBA
- khdc4 (KH domain containing 4, pre-mRNA splicing factor): colocalizes with, ISS; IBA
- srrm1 (serine/arginine repetitive matrix 1): part of, IBA; IEA
- tfip11 (tuftelin interacting protein 11): part of, ISS

Genes annotated directly: part of, IEA (9):
cwc15, prpf8, snrpg, gemin2, prpf18, aqr, rbm17, snrpe, znf830

Genes annotated directly: part of, IBA (12):
- dhx32a (DEAH-box helicase 32a)
- zgc:103692 (zgc:103692)
- cirbpb (cold inducible RNA binding protein b)
- slu7 (SLU7 homolog, splicing factor)
- dhx40 (DEAH-box helicase 40)
- snrnp200 (small nuclear ribonucleoprotein 200 (U5))
- fam32a (family with sequence similarity 32 member A)
- dhx15 (DEAH-box helicase 15)
- snrpa1 (small nuclear ribonucleoprotein polypeptide A')
- bud31 (BUD31 spliceosome associated protein)
- cactin (cactin)
- magoh (mago homolog, exon junction complex subunit)

Further genes annotated to more specific terms (47):
bcas2, bud13, casc3, crnkl1, cwc27, cwf19l1, cwf19l2, ddx46, dhx8, eif4a3, ess2, hnrnpa3, lsm3, lsm7, lsm8, luc7l, pnn, prpf31, prpf38a, prpf38b, prpf39, prpf6, rbm22, rbm48, rbm8a,
rbmx, rbmx2, rnpc3, sde2, sf3b1, sf3b3, sf3b4, si:ch211-114c17.1, smu1a, smu1b, snrnp27, snrnp35, snrpc, snrpd2, srrm4, syf2, u2af2a, wdr83, yju2, yju2b, zcrb1, zmat5
